Organism: Mus musculus
Source: MSigDB 2026.2.Mm, Mammalian Phenotype Ontology

Members (35):
Mcoln3, Kcne1, Ush1g, Atp2b2, Ush1c, Cdh23, Kcnq1, Pou3f4, Slc26a4, Lhfpl5, Tomt, Mafb, Pcdh15, Sox2, Jag1, Chd7, Pou4f3, Cacng2, Lrig3, Scn8a, Whrn, Srrm4, Neurod1, Tmc1, Ap1g1,
Grxcr1, Myo7a, Tbx10, Atf2, Lmx1a, Atp2b1, Celsr1, Slc12a2, Clic5, Myo6

Gene list: MP_HEAD_TOSSING
repetitive flailing of the head in multiple directions
Exact source: MP:0005307
